# CUCUGAA

Organism: Homo sapiens
Source: miEAA, miRBase Seed family mature

microRNAs (1):
hsa-miR-146a-3p
